Organism: Xenopus laevis
Source: Alliance of Genome Resources disease annotations
Evidence codes: IEA electronic annotation

Associated genes (12):
- dcx.L (doublecortin L homeolog): implicated via orthology, IEA based on DCX (Hsa)
- dcx.S (doublecortin S homeolog): implicated via orthology, IEA based on DCX (Hsa)
- pafah1b1.L (platelet activating factor acetylhydrolase 1b regulatory subunit 1 L homeolog): implicated via orthology, IEA based on PAFAH1B1 (Hsa)
- pafah1b1.S (platelet activating factor acetylhydrolase 1b regulatory subunit 1 S homeolog): implicated via orthology, IEA based on PAFAH1B1 (Hsa)
- pomgnt1.L (protein O-linked mannose N-acetylglucosaminyltransferase 1 (beta 1,2-) L homeolog): implicated via orthology, IEA based on POMGNT1 (Hsa)
- pomgnt1.S (protein O-linked mannose N-acetylglucosaminyltransferase 1 (beta 1,2-) S homeolog): implicated via orthology, IEA based on POMGNT1 (Hsa)
- pomt1.S (protein-O-mannosyltransferase 1 S homeolog): implicated via orthology, IEA based on POMT1 (Hsa)
- pomt2.L (protein-O-mannosyltransferase 2 L homeolog): implicated via orthology, IEA based on POMT2 (Hsa)
- tuba1a.L (tubulin alpha 1a L homeolog): implicated via orthology, IEA based on TUBA1A (Hsa)
- tuba1a.S (tubulin alpha 1a S homeolog): implicated via orthology, IEA based on TUBA1A (Hsa)
- tuba1cl.3.L (tubulin alpha 1c like, gene 3 L homeolog): implicated via orthology, IEA based on TUBA1A (Hsa)
- tuba1cl.3.S (tubulin alpha 1c like, gene 3 S homeolog): implicated via orthology, IEA based on TUBA1A (Hsa)

Further genes annotated to more specific terms (37):
- pomk.L (protein-O-mannose kinase L homeolog)
- rxylt1.S (ribitol xylosyltransferase 1 S homeolog)
- cep85l.L (centrosomal protein 85kDa-like L homeolog)
- macf1.S (microtubule actin crosslinking factor 1 S homeolog)
- fktn.S (fukutin S homeolog)
- lamb1.L (laminin subunit beta 1 L homeolog)
- b4gat1.L (beta-1,4-glucuronyltransferase 1 L homeolog)
- dag1.L (dystroglycan 1 L homeolog)
- katnb1.S (katanin regulatory subunit B1 S homeolog)
- fkrp.L (fukutin related protein L homeolog)
- actg1.S (actin gamma 1 S homeolog)
- tubgcp2.L (tubulin gamma complex component 2 L homeolog)
- cep85l.S (centrosomal protein 85kDa-like S homeolog)
- large1.S (LARGE xylosyl- and glucuronyltransferase 1 S homeolog)
- gmppb.L (GDP-mannose pyrophosphorylase B L homeolog)
- crppa.L (CDP-L-ribitol pyrophosphorylase A L homeolog)
- pidd1.L (p53-induced death domain protein 1 L homeolog)
- nde1.S (nudE neurodevelopment protein 1 S homeolog)
- actb.S (actin, beta S homeolog)
- actb.L (actin, beta L homeolog)
- gmppb.S (GDP-mannose pyrophosphorylase B S homeolog)
- cdk5.L (cyclin-dependent kinase 5 L homeolog)
- tmtc3.L (transmembrane and tetratricopeptide repeat containing 3 L homeolog)
- large1.L (LARGE xylosyl- and glucuronyltransferase 1 L homeolog)
- tp73.S (tumor protein p73 S homeolog)
- macf1.L (microtubule actin crosslinking factor 1 L homeolog)
- arx.L (aristaless related homeobox L homeolog)
- lamb1.S (laminin subunit beta 1 S homeolog)
- reln.L (reelin L homeolog)
- pomgnt2.L (protein O-linked mannose N-acetylglucosaminyltransferase 2 (beta 1,4-) L homeolog)
- dag1.S (dystroglycan 1 S homeolog)
- tp73.L (tumor protein p73 L homeolog)
- actg1.L (actin gamma 1 L homeolog)
- b3galnt2.L (beta-1,3-N-acetylgalactosaminyltransferase 2 L homeolog)
- nde1.L (nudE neurodevelopment protein 1 L homeolog)
- arx.S (aristaless related homeobox S homeolog)
- katnb1.L (katanin regulatory subunit B1 L homeolog)

Disease: lissencephaly
A congenital nervous system abnormality characterized by the absence of folds in the cerebral cortex and caused_by defective neuronal migration during the 12th to 24th weeks of gestation.
Identifier: DOID:0050453
Synonyms: agyria; broad gyri of cerebrum; ILS; large gyri of cerebrum; lissencephalia; Lissencephalies
Parent terms: is a congenital nervous system abnormality; is a Malformations of Cortical Development, Group II
Child terms with annotated genes: Baraitser-Winter syndrome (4); Norman-Roberts syndrome (1); primary ciliary dyskinesia 47 and lissencephaly (2); autosomal recessive intellectual developmental disorder 75 (1); complex cortical dysplasia with other brain malformations 15 (1); lissencephaly 9 with complex brainstem malformation (2); lissencephaly 10 (2); leukoencephalopathy with variable cortical brain malformations and/or hydrocephalus (2); lissencephaly 7 with cerebellar hypoplasia (1); lissencephaly 3 (4); lissencephaly 8 (1); microlissencephaly (4); lissencephaly 1 (2); X-linked lissencephaly 2 (2); X-linked lissencephaly 1 (2); Cobblestone Lissencephaly (18)
